Organism: Homo sapiens
Source: Harmonizome dataset HMDB Metabolites of Enzymes
Set type: metabolite
Association: protein-metabolite associations by manual literature curation
Measurement: association by literature curation

Genes (77):
- ABCB4 (ATP binding cassette subfamily B member 4)
- APOA5 (apolipoprotein A5)
- ARFGAP1 (ARF GTPase activating protein 1)
- ATP10A (ATPase phospholipid transporting 10A (putative))
- ATP10B (ATPase phospholipid transporting 10B (putative))
- ATP10D (ATPase phospholipid transporting 10D (putative))
- ATP11A (ATPase phospholipid transporting 11A)
- ATP11B (ATPase phospholipid transporting 11B (putative))
- ATP11C (ATPase phospholipid transporting 11C (ATP11C blood group))
- ATP8A1 (ATPase phospholipid transporting 8A1)
- ATP8A2 (ATPase phospholipid transporting 8A2)
- ATP8B1 (ATPase phospholipid transporting 8B1)
- ATP8B2 (ATPase phospholipid transporting 8B2)
- ATP8B3 (ATPase phospholipid transporting 8B3)
- ATP8B4 (ATPase phospholipid transporting 8B4 (putative))
- ATP9A (ATPase phospholipid transporting 9A)
- BDH1 (3-hydroxybutyrate dehydrogenase 1)
- CEPT1 (choline/ethanolamine phosphotransferase 1)
- CHKA (choline kinase alpha)
- CHPT1 (choline phosphotransferase 1)
- CLC (Charcot-Leyden crystal galectin)
- LCAT (lecithin-cholesterol acyltransferase)
- LPCAT1 (lysophosphatidylcholine acyltransferase 1)
- LPCAT2 (lysophosphatidylcholine acyltransferase 2)
- LPCAT3 (lysophosphatidylcholine acyltransferase 3)
- LRAT (lecithin retinol acyltransferase)
- LYPLA1 (lysophospholipase 1)
- LYPLA2 (lysophospholipase 2)
- MOGAT2 (monoacylglycerol O-acyltransferase 2)
- PCTP (phosphatidylcholine transfer protein)
- PCYT1A (phosphate cytidylyltransferase 1A, choline)
- PCYT1B (phosphate cytidylyltransferase 1B, choline)
- PEBP1 (phosphatidylethanolamine binding protein 1)
- PEBP4 (phosphatidylethanolamine binding protein 4)
- PEMT (phosphatidylethanolamine N-methyltransferase)
- PITPNA (phosphatidylinositol transfer protein alpha)
- PITPNB (phosphatidylinositol transfer protein beta)
- PITPNM1 (phosphatidylinositol transfer protein membrane associated 1)
- PITPNM2 (phosphatidylinositol transfer protein membrane associated 2)
- PITPNM3 (PITPNM family member 3)
- PLA2G10 (phospholipase A2 group X)
- PLA2G12A (phospholipase A2 group XIIA)
- PLA2G12B (phospholipase A2 group XIIB)
- PLA2G15 (phospholipase A2 group XV)
- PLA2G1B (phospholipase A2 group IB)
- PLA2G2A (phospholipase A2 group IIA)
- PLA2G2C (phospholipase A2 group IIC)
- PLA2G2D (phospholipase A2 group IID)
- PLA2G2E (phospholipase A2 group IIE)
- PLA2G2F (phospholipase A2 group IIF)
- PLA2G3 (phospholipase A2 group III)
- PLA2G4A (phospholipase A2 group IVA)
- PLA2G4B (phospholipase A2 group IVB)
- PLA2G4C (phospholipase A2 group IVC)
- PLA2G4D (phospholipase A2 group IVD)
- PLA2G4E (phospholipase A2 group IVE)
- PLA2G4F (phospholipase A2 group IVF)
- PLA2G5 (phospholipase A2 group V)
- PLA2G6 (phospholipase A2 group VI)
- PLB1 (phospholipase B1)
- PLCD3 (phospholipase C delta 3)
- PLD1 (phospholipase D1)
- PLD2 (phospholipase D2)
- PLD3 (phospholipase D family member 3)
- PLD4 (phospholipase D family member 4)
- PLD6 (phospholipase D family member 6)
- PLSCR1 (phospholipid scramblase 1)
- PLSCR2 (phospholipid scramblase 2)
- PLSCR3 (phospholipid scramblase 3)
- PLSCR4 (phospholipid scramblase 4)
- PLSCR5 (phospholipid scramblase family member 5)
- PLTP (phospholipid transfer protein)
- PNPLA6 (patatin like domain 6, lysophospholipase)
- PTDSS1 (phosphatidylserine synthase 1)
- SCGB1A1 (secretoglobin family 1A member 1)
- SGMS1 (sphingomyelin synthase 1)
- SGMS2 (sphingomyelin synthase 2)

Gene set: PC(20:2(11Z,14Z)/20:4(8Z,11Z,14Z,17Z))
Link: http://www.hmdb.ca/metabolites/HMDB08346
